synaptic membrane adhesion
Xenopus laevis, Gene Ontology annotations

The attachment of presynaptic membrane to postsynaptic membrane via adhesion molecules that are at least partially embedded in the plasma membrane.

Identifier: GO:0099560
Synonyms: synapse adhesion between pre- and post-synapse
Parent terms: is a cell-cell adhesion; part of synapse organization
Aspect: biological process
Evidence codes: IEA electronic annotation

Genes annotated directly: acts upstream of or within, IEA (4):
- elfn1.L (extracellular leucine-rich repeat and fibronectin type III domain containing 1 L homeolog)
- elfn2.L (extracellular leucine-rich repeat and fibronectin type III domain containing 2 L homeolog)
- elfn1.S (extracellular leucine-rich repeat and fibronectin type III domain containing 1 S homeolog)
- elfn2.S (extracellular leucine-rich repeat and fibronectin type III domain containing 2 S homeolog)
